Organism: Homo sapiens
Source: GenCC gene-disease validity submissions

Genes (1):
- MECP2 (methyl-CpG binding protein 2): supportive (x-linked, Orphanet) PMID:11885030

Disease: intellectual developmental disorder, X-linked, syndromic 13
Identifier: MONDO:0010235
